normal protein localization to microtubule plus-end
Schizosaccharomyces pombe, PomBase single-locus phenotype annotations

A cell phenotype observed in the vegetative growth phase of the life cycle in which the localization of a protein to the plus ends end of microtubules is normal (i.e. indistinguishable from wild type).

Identifier: FYPO:0007452
Synonyms: normal protein localisation to microtubule plus-end; normal protein localization to microtubule plus-end during vegetative growth
Parent terms: is a normal protein localization to microtubule cytoskeleton during mitotic interphase

Genes whose perturbation gives this phenotype (2):
- mod5 (Tea1-anchoring protein Mod5): mod5delta (deletion, microscopy) PMID:15809031
- nda3 (beta-1 tubulin): nda3-TB101 (amino_acid_mutation, Not assayed or wild type, microscopy) PMID:33925026
